# RABL6

Organism: Homo sapiens
Source: miEAA, miRTarBase mature

microRNAs (7):
- hsa-miR-1226-3p
- hsa-miR-222-3p
- hsa-miR-10a-5p
- hsa-miR-484
- hsa-miR-191-5p
- hsa-miR-425-5p
- hsa-let-7e-5p
